# Ssh1 translocon complex

Organism: Drosophila melanogaster
Source: Gene Ontology annotations
Aspect: cellular component
Evidence codes: IBA biological aspect of ancestor

A translocon complex that contains a core heterotrimer of alpha, beta and gamma subunits, and may contain additional proteins (translocon-associated proteins or TRAPs); in budding yeast the core proteins are Ssh1p, Sbh2p, and Sss1p. The Ssh1 translocon complex is involved in the cotranslational pathway of protein transport across the ER membrane, and recognizes proteins bearing strongly hydrophobic signal sequences.

Genes annotated directly (3):
- CG13426 (uncharacterized protein): part of, IBA
- CG8860 (uncharacterized protein): part of, IBA
- Sec61gamma (Sec61 gamma subunit): part of, IBA

Identifier: GO:0071261
Parent terms: is a translocon complex
